# Duration of sleep

Organism: Homo sapiens
Source: Enrichr library DisGeNET
Set type: genes associated with a disease
Resource: https://www.disgenet.org

Genes (15):
CCT6B, DRD2, FOXP2, HCRTR2, ISM1, LINC01122, MEIS1, MMP20, PATJ, PCDH15, PIN1, PLPPR5, PRIMA1, SMYD1, ZMYM4
